Organism: Homo sapiens
Source: CellMarker 2.0
Tissue: Lymph node
Condition: Hodgkin Lymphoma

Marker genes (3):
- CD38 (CD38 molecule): experiment (PMID 35111387)
- CD69 (CD69 molecule): experiment (PMID 35111387)
- DPP4 (dipeptidyl peptidase 4): reported as CD26; experiment (PMID 35111387)

Cell type: CD4+ T cell, Lymph node, Hodgkin Lymphoma
Cell Ontology: CL:0000624
Papers: CD4+ T cells in classical Hodgkin lymphoma express exhaustion associated transcription factors TOX and TOX2: Characterizing CD4+ T cells in Hodgkin lymphoma. Oncoimmunology 2022 (PMID 35111387)
